Relations of Homo sapiens RPS15 in curated interaction databases, through Pathway Commons

RPS15 interacts with AAR2 (BioGRID) [PMID 28515276]; ABT1 (BioGRID) [PMID 33961781]; AGR2 (BioGRID) [PMID 30575818]; AHSA1 (BioGRID) [PMID 26693507]; ANLN (BioGRID) [PMID 31586073]; APOBEC3D (BioGRID) [PMID 33961781]; ARPC1B (BioGRID) [PMID 36380368]; ATG13 (BioGRID) [PMID 35271311]; ATG4B (BioGRID) [PMID 35271311]; ATP6V0A1 (BioGRID) [PMID 22939629]; ATP6V0A2 (BioGRID) [PMID 22939629]; ATP6V1D (BioGRID) [PMID 22939629]; AURKB (BioGRID) [PMID 31586073]; BAG1 (BioGRID) [PMID 34428256]; BAP1 (BioGRID) [PMID 34591877, 35446349]; BCLAF1 (BioGRID) [PMID 35831314]; BCR (IntAct) [PMID 31585087]; BHLHA15 (IntAct/BioGRID) [PMID 28514442, 33961781]; BMI1 (IntAct) [PMID 34316702]; BRD4 (BioGRID) [PMID 31239290]; BTF3 (BioGRID) [PMID 33644029]; BYSL (BioGRID) [PMID 35271311]; C1orf131 (BioGRID) [PMID 26472760]; C7orf50 (BioGRID) [PMID 35271311]; CADM1 (BioGRID) [PMID 26344197].
RPS15 interacts with CAND1 (IntAct/BioGRID) [PMID 21145461]; CAPRIN1 (BioGRID) [PMID 35271311]; CAPZB (BioGRID) [PMID 35271311]; CASQ2 (IntAct/BioGRID) [PMID 26186194, 28514442, 33961781]; CBX4 (BioGRID) [PMID 24981860]; CBX6 (BioGRID) [PMID 33961781]; CCDC140 (BioGRID) [PMID 33961781]; CCNF (BioGRID) [PMID 36114006]; CD81 (BioGRID) [PMID 23463506]; CDC42 (BioGRID) [PMID 31478661]; CDK2AP1 (IntAct/BioGRID) [PMID 26496610]; CDK9 (BioGRID) [PMID 26209609]; CEP76 (BioGRID) [PMID 23443559]; CFTR (IntAct/BioGRID) [PMID 26618866, 29924966, 31324722]; CHD3 (BioGRID) [PMID 28977666]; CHD4 (BioGRID) [PMID 28977666]; CHMP4B (BioGRID) [PMID 31586073]; CHMP4C (BioGRID) [PMID 31586073]; CIC (BioGRID) [PMID 29844126]; CIT (BioGRID) [PMID 31586073]; COMMD3 (IntAct/BioGRID) [PMID 30833792]; COPS5 (IntAct/BioGRID) [PMID 21145461]; CPEB1 (IntAct/BioGRID) [PMID 35140242]; CTBP1 (IntAct) [PMID 31041561]; CTCF (BioGRID) [PMID 35271311].
RPS15 interacts with CUL1 (IntAct/BioGRID) [PMID 21145461]; CUL3 (IntAct/BioGRID) [PMID 21145461, 35563538]; CYLD (BioGRID) [PMID 27591049]; DCAF13 (BioGRID) [PMID 24981860]; DCAF8 (BioGRID) [PMID 35831314]; DDRGK1 (BioGRID) [PMID 32807901]; DDX21 (BioGRID) [PMID 33961781]; DDX3X (BioGRID) [PMID 35831314]; DNAJC2 (BioGRID) [PMID 35271311]; DOK1 (IntAct) [PMID 31585087]; DRG1 (BioGRID) [PMID 35271311]; DUSP11 (BioGRID) [PMID 27432908]; DUSP5 (BioGRID) [PMID 27432908, 28675297]; DUX4 (IntAct/BioGRID) [PMID 26816005]; E2F1 (BIND) [PMID 12808131]; ECT2 (BioGRID) [PMID 31586073]; EFTUD2 (BioGRID) [PMID 28515276]; EGFR (IntAct/BioGRID) [PMID 24189400]; EIF3B (BioGRID) [PMID 35271311]; EIF3E (IntAct/BioGRID) [PMID 26496610]; EIF3G (BioGRID) [PMID 35271311]; EIF4G1 (BioGRID) [PMID 24248602]; EIF5 (BioGRID) [PMID 35271311]; ELAVL1 (BioGRID) [PMID 22939629]; EPB41L3 (IntAct/BioGRID) [PMID 24366813].
RPS15 interacts with ERCC6 (BioGRID) [PMID 31722399]; ERCC8 (BioGRID) [PMID 34581821]; ESR1 (IntAct/BioGRID) [PMID 31527615]; ESR2 (BioGRID) [PMID 29509190]; EZH2 (BioGRID) [PMID 36517590]; FAU (IntAct/BioGRID) [PMID 25901680, 26344197, 29143818, 33961781]; FBP1 (BioGRID) [PMID 32041737]; FBXW7 (BioGRID) [PMID 33658012]; FGF13 (BioGRID) [PMID 33961781]; FGF17 (BioGRID) [PMID 33961781]; FGF8 (IntAct/BioGRID) [PMID 28514442, 33961781]; FGFBP1 (BioGRID) [PMID 33961781]; FLOT1 (BioGRID) [PMID 22939629]; FN1 (IntAct/BioGRID) [PMID 19738201]; FOXA1 (BioGRID) [PMID 30572598]; FUBP1 (BioGRID) [PMID 22939629]; FZR1 (BioGRID) [PMID 33306668]; G2E3 (IntAct/BioGRID) [PMID 25416956]; G3BP1 (IntAct/BioGRID) [PMID 34901782, 35271311]; G3BP2 (BioGRID) [PMID 35271311]; GATA4 (BioGRID) [PMID 35182466]; GLI4 (BioGRID) [PMID 33961781]; GSK3A (IntAct/BioGRID) [PMID 30824926]; GSK3B (IntAct/BioGRID) [PMID 30824926]; GSPT1 (BioGRID) [PMID 35271311].
RPS15 interacts with H1-1 (IntAct/BioGRID) [PMID 26186194, 28514442, 33961781]; H1-2 (BioGRID) [PMID 33961781]; H1-3 (BioGRID) [PMID 33961781]; H1-4 (IntAct/BioGRID) [PMID 28514442, 33961781]; H1-5 (BioGRID) [PMID 33961781]; H1-6 (IntAct/BioGRID) [PMID 28514442]; H1-7 (BioGRID) [PMID 33961781]; H2AB2 (BioGRID) [PMID 33961781]; H2AB3 (BioGRID) [PMID 33961781]; H2AC11 (BioGRID) [PMID 33961781]; H2AC13 (BioGRID) [PMID 33961781]; H2AC15 (BioGRID) [PMID 33961781]; H2AC16 (BioGRID) [PMID 33961781]; H2AC17 (BioGRID) [PMID 33961781]; H2AC20 (BioGRID) [PMID 33961781]; H2AC4 (BioGRID) [PMID 33961781]; H2AC8 (BioGRID) [PMID 33961781]; H2AX (IntAct/BioGRID) [PMID 28514442, 33961781]; H4C1 (BioGRID) [PMID 33961781]; H4C11 (BioGRID) [PMID 33961781]; H4C12 (BioGRID) [PMID 33961781]; H4C13 (BioGRID) [PMID 33961781]; H4C14 (BioGRID) [PMID 33961781]; H4C15 (BioGRID) [PMID 33961781]; H4C16 (BioGRID) [PMID 33961781].
RPS15 interacts with H4C2 (BioGRID) [PMID 33961781]; H4C3 (BioGRID) [PMID 33961781]; H4C4 (BioGRID) [PMID 33961781]; H4C5 (BioGRID) [PMID 33961781]; H4C6 (BioGRID) [PMID 33961781]; H4C8 (BioGRID) [PMID 33961781]; H4C9 (BioGRID) [PMID 33961781]; HDAC4 (BioGRID) [PMID 27684187]; HDAC6 (BioGRID) [PMID 26643866]; HEXIM1 (BioGRID) [PMID 29845934]; HIF1AN (IntAct/BioGRID) [PMID 26972000]; HMGB1 (IntAct/BioGRID) [PMID 29721183]; HMGB2 (BioGRID) [PMID 35271311]; HMGN4 (BioGRID) [PMID 33961781]; HNRNPA1 (IntAct/BioGRID) [PMID 26186194, 28514442]; HNRNPU (IntAct/BioGRID) [PMID 26496610, 33961781]; HSPA5 (BioGRID) [PMID 36042349]; HSPA8 (BioGRID) [PMID 32687490]; ICAM1 (BioGRID) [PMID 23463506]; IGF2BP3 (BioGRID) [PMID 35031058]; IGSF8 (BioGRID) [PMID 23463506]; ILF3 (BioGRID) [PMID 35271311]; INS (BioGRID) [PMID 32457219]; ITFG1 (BioGRID) [PMID 25437307]; JUN (IntAct) [PMID 25609649].
RPS15 interacts with KDR (IntAct) [PMID 31585087]; KIF14 (BioGRID) [PMID 31586073]; KIF20A (BioGRID) [PMID 31586073]; KIF23 (BioGRID) [PMID 31586073]; KLF15 (IntAct/BioGRID) [PMID 35140242]; KLF16 (IntAct/BioGRID) [PMID 35140242]; KLF4 (IntAct/BioGRID) [PMID 35140242]; KLF5 (IntAct/BioGRID) [PMID 35140242]; KLF8 (IntAct/BioGRID) [PMID 35140242]; KRR1 (BioGRID) [PMID 33961781]; L3MBTL1 (IntAct/BioGRID) [PMID 24981860]; LARP7 (BioGRID) [PMID 29845934]; LIN28A (IntAct/BioGRID) [PMID 33961781, 34816099]; LIN28B (BioGRID) [PMID 33961781]; LLPH (BioGRID) [PMID 33961781]; LRRC59 (BioGRID) [PMID 32788342]; LRRK2 (IntAct/BioGRID) [PMID 24725412, 24947832, 26824392, 31046837]; LUZP4 (BioGRID) [PMID 25662211]; MAGEB2 (BioGRID) [PMID 33961781]; MAK16 (IntAct/BioGRID) [PMID 28514442, 33961781]; MAPT (IntAct) [PMID 35063084]; MAST1 (IntAct/BioGRID) [PMID 32707033]; MDM2 (BioGRID) [PMID 23874713]; MDM4 (BioGRID) [PMID 23874713]; MECOM (BioGRID) [PMID 30462309].
RPS15 interacts with MEN1 (BioGRID) [PMID 35850772]; MEPCE (BioGRID) [PMID 24981860, 29845934]; METAP2 (BioGRID) [PMID 35271311]; MPV17 (BioGRID) [PMID 22939629]; MRPL14 (BioGRID) [PMID 26344197]; MRPL2 (BioGRID) [PMID 22939629, 33961781]; MRPL23 (BioGRID) [PMID 22939629]; MRPL24 (BioGRID) [PMID 22939629]; MRPL3 (BioGRID) [PMID 22939629]; MRPL58 (BioGRID) [PMID 22939629]; MRPS27 (BioGRID) [PMID 33961781]; MYBBP1A (BioGRID) [PMID 33961781]; MYC (BioGRID) [PMID 29467282, 30415952, 35013218, 36424410]; MYCN (BioGRID) [PMID 35013218]; NAA15 (IntAct) [PMID 15496142]; NAP1L1 (IntAct/BioGRID) [PMID 23414517]; NCAPD3 (IntAct) [PMID 29028794]; NCAPH (BioGRID) [PMID 35271311]; NCL (BioGRID) [PMID 27049334]; NDUFS1 (BioGRID) [PMID 26344197]; NEIL1 (BioGRID) [PMID 33961781]; NFKB1 (BioGRID) [PMID 27609421]; NFX1 (BioGRID) [PMID 31059266]; NOP53 (IntAct/BioGRID) [PMID 28514442, 33961781]; NPM1 (IntAct/BioGRID) [PMID 26496610].
RPS15 interacts with NPM3 (IntAct/BioGRID) [PMID 24981860]; NR2C2 (BioGRID) [PMID 30463901]; NRBP2 (IntAct/BioGRID) [PMID 32707033]; OTUD6B (BioGRID) [PMID 36059274]; PABPC5 (BioGRID) [PMID 33961781]; PAIP1 (BioGRID) [PMID 26186194]; PAK4 (IntAct) [PMID 29100370]; PCNA (IntAct) [PMID 26030842]; PDGFB (IntAct/BioGRID) [PMID 28514442, 33961781]; PDZD8 (BioGRID) [PMID 35271311]; PHB1 (BioGRID) [PMID 27025967]; PIAS1 (BioGRID) [PMID 34537242]; PIH1D1 (BioGRID) [PMID 28515276]; PLA2G12A (IntAct/BioGRID) [PMID 21988832]; PLEKHA4 (BioGRID) [PMID 31091453]; PNMA8A (BioGRID) [PMID 33961781]; POMK (IntAct/BioGRID) [PMID 32707033]; PPIA (IntAct) [PMID 32814053]; PPP1CC (BioGRID) [PMID 30344098]; PRC1 (BioGRID) [PMID 31586073]; PRKAB2 (IntAct) [PMID 24625528]; PRKRA (BioGRID) [PMID 33961781]; PRR11 (IntAct/BioGRID) [PMID 26186194, 28514442, 33961781]; PRR3 (BioGRID) [PMID 33961781]; PSKH1 (IntAct/BioGRID) [PMID 32707033].
RPS15 interacts with PSMD9 (BioGRID) [PMID 34077860]; PSPC1 (BioGRID) [PMID 35271311]; PTEN (BioGRID) [PMID 31685992]; PTPN11 (IntAct) [PMID 31585087]; PTPRA (IntAct) [PMID 31585087]; PTPRG (IntAct/BioGRID) [PMID 27880917]; PTRH2 (BioGRID) [PMID 22939629]; PURG (BioGRID) [PMID 33961781]; RACK1 (IntAct/BioGRID) [PMID 25901680, 29143818, 35271311]; RAPGEF1 (IntAct/BioGRID) [PMID 21988832]; RARA (BioGRID) [PMID 26496610]; RBM42 (BioGRID) [PMID 35271311]; RBM4B (BioGRID) [PMID 33961781]; RBM8A (BioGRID) [PMID 35271311]; RC3H1 (BioGRID) [PMID 30209976]; RC3H2 (BioGRID) [PMID 30209976]; RCHY1 (BioGRID) [PMID 34091597]; RECQL4 (BioGRID) [PMID 29229926]; REXO4 (BioGRID) [PMID 33961781]; RIOK1 (BioGRID) [PMID 21081503, 35271311]; RIOK3 (BioGRID) [PMID 35271311]; RNF113A (BioGRID) [PMID 35819319]; RNF151 (BioGRID) [PMID 33961781]; RNF2 (BioGRID) [PMID 24457600]; RNPS1 (BioGRID) [PMID 26344197].
RPS15 interacts with RPL10 (BioGRID) [PMID 26344197, 33961781]; RPL10A (IntAct) [PMID 25901680, 29143818]; RPL10L (IntAct/BioGRID) [PMID 25901680, 26344197, 29143818]; RPL11 (IntAct/BioGRID) [PMID 25901680, 26344197, 29143818, 35271311]; RPL13 (IntAct/BioGRID) [PMID 25901680, 26344197, 29143818]; RPL13A (IntAct/BioGRID) [PMID 25901680, 29143818, 33961781]; RPL14 (IntAct/BioGRID) [PMID 25901680, 26344197, 29143818]; RPL15 (IntAct/BioGRID) [PMID 25901680, 26344197, 29143818]; RPL17 (IntAct/BioGRID) [PMID 25901680, 26344197, 29143818, 33961781]; RPL18 (IntAct/BioGRID) [PMID 25901680, 26344197, 29143818]; RPL18A (IntAct/BioGRID) [PMID 25901680, 26344197, 29143818]; RPL19 (IntAct/BioGRID) [PMID 25901680, 26344197, 29143818, 33961781]; RPL21 (IntAct/BioGRID) [PMID 22939629, 25901680, 26344197, 29143818]; RPL22 (IntAct/BioGRID) [PMID 25901680, 26344197, 29143818]; RPL23 (IntAct/BioGRID) [PMID 25901680, 26344197, 29143818]; RPL23A (IntAct/BioGRID) [PMID 25901680, 26344197, 29143818, 33961781]; RPL24 (IntAct/BioGRID) [PMID 25901680, 26344197, 29143818]; RPL26 (IntAct/BioGRID) [PMID 25901680, 26344197, 29143818, 33961781]; RPL26L1 (BioGRID) [PMID 26344197, 33961781]; RPL27 (IntAct/BioGRID) [PMID 25901680, 26344197, 29143818]; RPL27A (IntAct/BioGRID) [PMID 25901680, 26344197, 29143818]; RPL28 (IntAct/BioGRID) [PMID 25901680, 26344197, 29143818]; RPL29 (IntAct) [PMID 25901680, 29143818]; RPL3 (IntAct/BioGRID) [PMID 22939629, 25901680, 26344197, 29143818, 33961781]; RPL30 (IntAct/BioGRID) [PMID 25901680, 26344197, 29143818].
RPS15 interacts with RPL31 (IntAct/BioGRID) [PMID 25901680, 26344197, 29143818, 33961781]; RPL32 (IntAct/BioGRID) [PMID 25901680, 26344197, 29143818]; RPL34 (IntAct/BioGRID) [PMID 25901680, 26344197, 29143818]; RPL35 (IntAct/BioGRID) [PMID 25901680, 29143818, 33961781]; RPL35A (IntAct/BioGRID) [PMID 25901680, 26344197, 29143818]; RPL36 (IntAct/BioGRID) [PMID 22939629, 25901680, 26344197, 29143818]; RPL36A (IntAct) [PMID 25901680, 29143818]; RPL36AL (BioGRID) [PMID 26344197, 33961781]; RPL37 (IntAct/BioGRID) [PMID 25901680, 26344197, 29143818]; RPL37A (IntAct/BioGRID) [PMID 25901680, 26344197, 29143818]; RPL38 (IntAct) [PMID 25901680, 29143818]; RPL39 (IntAct/BioGRID) [PMID 25901680, 26344197, 29143818]; RPL4 (IntAct/BioGRID) [PMID 25901680, 26344197, 29143818, 33961781]; RPL41 (IntAct) [PMID 25901680, 29143818]; RPL5 (IntAct/BioGRID) [PMID 25901680, 26344197, 29143818, 35271311, 35831314]; RPL6 (IntAct/BioGRID) [PMID 22939629, 25901680, 26344197, 29143818]; RPL7 (IntAct/BioGRID) [PMID 22939629, 25901680, 26344197, 29143818]; RPL7A (IntAct/BioGRID) [PMID 25901680, 26344197, 29143818, 33961781]; RPL8 (IntAct/BioGRID) [PMID 25901680, 26344197, 29143818]; RPL9 (IntAct/BioGRID) [PMID 22939629, 25901680, 29143818]; RPL9P7 (IntAct/BioGRID) [PMID 22939629, 25901680, 29143818]; RPL9P8 (IntAct/BioGRID) [PMID 22939629, 25901680, 29143818]; RPLP0 (BioGRID) [PMID 26344197, 33961781]; RPLP1 (BioGRID) [PMID 22939629]; RPLP2 (BioGRID) [PMID 22939629].
RPS15 interacts with RPS10 (IntAct/BioGRID) [PMID 22863883, 25901680, 29143818, 33961781, 35831314]; RPS11 (IntAct/BioGRID) [PMID 25901680, 26344197, 29143818, 35271311]; RPS12 (IntAct/BioGRID) [PMID 29143818, 35831314]; RPS13 (IntAct/BioGRID) [PMID 22939629, 25901680, 26344197, 29143818]; RPS14 (IntAct/BioGRID) [PMID 22939629, 25901680, 29143818, 33961781, 35831314]; RPS15A (IntAct/BioGRID) [PMID 22939629, 25901680, 26344197, 29143818, 35831314]; RPS16 (IntAct/BioGRID) [PMID 22939629, 25901680, 26344197, 29143818, 33961781, 35271311]; RPS17 (IntAct/BioGRID) [PMID 22863883, 22939629, 25901680, 29143818, 35831314]; RPS18 (IntAct/BioGRID) [PMID 22939629, 25901680, 26344197, 29143818, 30021884]; RPS19 (IntAct/BioGRID) [PMID 22863883, 22939629, 25901680, 26344197, 29143818, 33961781 and 1 more]; RPS2 (IntAct/BioGRID) [PMID 22863883, 22939629, 25901680, 26186194, 28514442, 29143818 and 2 more]; RPS20 (IntAct/BioGRID) [PMID 25901680, 29143818, 35831314]; RPS21 (IntAct) [PMID 25901680, 29143818]; RPS23 (IntAct/BioGRID) [PMID 22939629, 25901680, 26344197, 29143818, 35831314]; RPS24 (IntAct/BioGRID) [PMID 22939629, 25901680, 29143818, 33961781]; RPS25 (IntAct/BioGRID) [PMID 22863883, 22939629, 25901680, 26344197, 29143818, 35831314]; RPS26 (IntAct/BioGRID) [PMID 22939629, 25901680, 29143818]; RPS27 (IntAct/BioGRID) [PMID 25901680, 26344197, 29143818, 35831314]; RPS27A (IntAct) [PMID 25901680, 29143818]; RPS28 (IntAct/BioGRID) [PMID 22939629, 25901680, 29143818]; RPS29 (IntAct/BioGRID) [PMID 22863883, 22939629, 25901680, 29143818]; RPS3 (IntAct/BioGRID) [PMID 22939629, 25901680, 26344197, 29143818, 33961781, 35831314]; RPS3A (IntAct/BioGRID) [PMID 22939629, 25901680, 26344197, 29143818, 33961781, 35831314]; RPS4X (IntAct/BioGRID) [PMID 6188845, 25901680, 29143818]; RPS4Y1 (BioGRID) [PMID 33961781].
RPS15 interacts with RPS5 (IntAct/BioGRID) [PMID 25901680, 26344197, 29143818, 35831314]; RPS6 (IntAct/BioGRID) [PMID 22939629, 25901680, 26344197, 29143818, 33961781, 35831314]; RPS6KA2 (IntAct/BioGRID) [PMID 31980649]; RPS7 (IntAct/BioGRID) [PMID 22939629, 25901680, 26344197, 29143818, 35831314]; RPS8 (IntAct/BioGRID) [PMID 25901680, 26344197, 29143818, 33961781]; RPS9 (IntAct/BioGRID) [PMID 22863883, 25901680, 26344197, 29143818, 33961781, 35831314]; RPSA (IntAct/BioGRID) [PMID 22939629, 25901680, 26344197, 29143818, 33961781, 35831314]; RPSA2 (BioGRID) [PMID 33961781]; RRS1 (IntAct/BioGRID) [PMID 28514442, 33961781]; RSL1D1 (BioGRID) [PMID 33961781]; SART3 (IntAct/BioGRID) [PMID 28514442, 33961781]; SEC61A1 (BioGRID) [PMID 26344197]; SEC61B (BioGRID) [PMID 35271311]; SERINC3 (IntAct/BioGRID) [PMID 21988832]; SGO1 (IntAct/BioGRID) [PMID 30021884]; SIRT7 (BioGRID) [PMID 22586326]; SMURF1 (BioGRID) [PMID 23184937]; SNRNP70 (BioGRID) [PMID 29802200]; SNX27 (BioGRID) [PMID 34315543]; SOX2 (BioGRID) [PMID 34732716]; SP1 (IntAct/BioGRID) [PMID 35140242]; SQSTM1 (BioGRID) [PMID 30581152]; SRP19 (BioGRID) [PMID 35271311]; SRP68 (BioGRID) [PMID 35271311]; SRP72 (BioGRID) [PMID 35271311].
RPS15 interacts with SRP9 (BioGRID) [PMID 35271311]; SRSF1 (BioGRID) [PMID 33961781]; SRSF3 (BioGRID) [PMID 33961781]; SRSF4 (BioGRID) [PMID 33961781]; SRSF5 (BioGRID) [PMID 33961781]; SRSF6 (BioGRID) [PMID 33961781]; SRSF7 (BioGRID) [PMID 33961781]; SSB (BioGRID) [PMID 35271311]; STAM2 (IntAct) [PMID 31585087]; STAT1 (IntAct) [PMID 31585087]; STT3B (BioGRID) [PMID 22939629]; SURF6 (BioGRID) [PMID 33961781]; SYK (IntAct/BioGRID) [PMID 32707033]; TAF1 (BIND) [PMID 12808131]; TCIRG1 (BioGRID) [PMID 22939629]; THAP3 (BioGRID) [PMID 33961781]; TLX1 (IntAct/BioGRID) [PMID 35140242]; TMPO (BioGRID) [PMID 28902428]; TNFAIP3 (BioGRID) [PMID 34839354]; TNIP2 (BioGRID) [PMID 27609421]; TNS3 (IntAct) [PMID 31585087]; TP53 (BioGRID) [PMID 23443559]; TRIM14 (BioGRID) [PMID 29053956]; TRIM25 (BioGRID) [PMID 29117863]; TRIM31 (BioGRID) [PMID 34650049].
RPS15 interacts with TRIM67 (BioGRID) [PMID 36215168]; TSR1 (BioGRID) [PMID 35271311]; TUBG1 (BioGRID) [PMID 23443559]; TUBGCP3 (BioGRID) [PMID 23443559]; UBA52 (IntAct) [PMID 25901680, 29143818]; UBE2O (BioGRID) [PMID 34921745]; UBE2W (IntAct) [PMID 19549727]; UBQLN1 (BioGRID) [PMID 33277362]; UFL1 (BioGRID) [PMID 32807901]; UPF2 (BIND/IntAct/BioGRID/HPRD) [PMID 15231747]; VRK1 (BioGRID) [PMID 28927264]; WWP2 (BioGRID) [PMID 31048545]; YBX2 (BioGRID) [PMID 33961781]; YTHDF1 (BioGRID) [PMID 34133714]; YWHAZ (BioGRID) [PMID 29530978]; ZAP70 (IntAct) [PMID 31585087]; ZBTB47 (BioGRID) [PMID 33961781]; ZBTB48 (IntAct/BioGRID) [PMID 28514442, 33961781]; ZC3H18 (BioGRID) [PMID 29298432]; ZC3H3 (BioGRID) [PMID 33961781]; ZC3HAV1 (IntAct/BioGRID) [PMID 28514442, 33961781]; ZFP36L2 (BioGRID) [PMID 29449217]; ZNF169 (IntAct/BioGRID) [PMID 28514442]; ZNF324B (IntAct/BioGRID) [PMID 28514442, 33961781]; ZNF346 (BioGRID) [PMID 33961781].
RPS15 interacts with ZNF574 (BioGRID) [PMID 33961781]; ZNF668 (BioGRID) [PMID 33961781]; ZNF746 (BioGRID) [PMID 25315684]; ZRANB1 (BioGRID) [PMID 35944360].
RPS15 is in a complex with ACTA2 (CORUM) [PMID 12777385]; ACTG2 (CORUM) [PMID 12777385]; BRIX1 (CORUM) [PMID 12777385]; DDX21 (CORUM) [PMID 12777385]; DHX9 (CORUM) [PMID 12777385]; EBNA1BP2 (CORUM) [PMID 12777385]; EEF1A1 (CORUM) [PMID 12777385]; EEF2 (CORUM) [PMID 12777385]; FAU (IntAct/CORUM) [PMID 14681386, 14681455, 15883184, 25901680, 30075139]; FBL (CORUM) [PMID 12777385]; GNL3 (CORUM) [PMID 12777385]; H1-10 (CORUM) [PMID 12777385]; H1-3 (CORUM) [PMID 12777385]; H2BC14 (CORUM) [PMID 12777385]; HNRNPA1 (CORUM) [PMID 12777385]; HNRNPM (CORUM) [PMID 12777385]; HNRNPU (CORUM) [PMID 12777385]; IGF2BP1 (CORUM) [PMID 12777385]; ILF2 (CORUM) [PMID 12777385]; ILF3 (CORUM) [PMID 12777385]; LUC7L2 (CORUM) [PMID 12777385]; LYAR (CORUM) [PMID 12777385]; MYBBP1A (CORUM) [PMID 12777385]; NAP1L1 (CORUM) [PMID 12777385]; NCL (CORUM) [PMID 12777385].
RPS15 is in a complex with NOLC1 (CORUM) [PMID 12777385]; NOP56 (CORUM) [PMID 12777385]; NOP58 (CORUM) [PMID 12777385]; NPM1 (CORUM) [PMID 12777385]; PWP1 (CORUM) [PMID 12777385]; RACK1 (IntAct) [PMID 14681455, 25901680, 30075139]; RBM28 (CORUM) [PMID 12777385]; RNA18S5 (IntAct) [PMID 14681455, 25901680, 30075139]; RPL10 (CORUM) [PMID 12777385, 14681386]; RPL10A (CORUM) [PMID 12777385, 14681386]; RPL11 (CORUM) [PMID 12777385, 14681386]; RPL12 (CORUM) [PMID 12777385, 14681386]; RPL13 (CORUM) [PMID 12777385, 14681386]; RPL13A (CORUM) [PMID 12777385, 14681386]; RPL14 (CORUM) [PMID 12777385, 14681386]; RPL15 (CORUM) [PMID 12777385, 14681386]; RPL17 (CORUM) [PMID 12777385, 14681386]; RPL18 (CORUM) [PMID 12777385, 14681386]; RPL18A (CORUM) [PMID 12777385, 14681386]; RPL19 (CORUM) [PMID 12777385, 14681386]; RPL21 (CORUM) [PMID 12777385, 14681386]; RPL22 (CORUM) [PMID 12777385, 14681386]; RPL23 (CORUM) [PMID 12777385, 14681386]; RPL23A (CORUM) [PMID 12777385, 14681386]; RPL24 (CORUM) [PMID 12777385, 14681386].
RPS15 is in a complex with RPL26 (CORUM) [PMID 12777385, 14681386]; RPL27 (CORUM) [PMID 12777385, 14681386]; RPL27A (CORUM) [PMID 12777385, 14681386]; RPL28 (CORUM) [PMID 12777385, 14681386]; RPL29 (CORUM) [PMID 12777385, 14681386]; RPL3 (CORUM) [PMID 12777385, 14681386]; RPL30 (CORUM) [PMID 12777385, 14681386]; RPL31 (CORUM) [PMID 12777385, 14681386]; RPL32 (CORUM) [PMID 12777385, 14681386]; RPL34 (CORUM) [PMID 14681386]; RPL35 (CORUM) [PMID 12777385, 14681386]; RPL35A (CORUM) [PMID 12777385, 14681386]; RPL36 (CORUM) [PMID 12777385, 14681386]; RPL36A (CORUM) [PMID 12777385, 14681386]; RPL37 (CORUM) [PMID 14681386]; RPL37A (CORUM) [PMID 12777385, 14681386]; RPL38 (CORUM) [PMID 14681386]; RPL39 (CORUM) [PMID 12777385, 14681386]; RPL4 (CORUM) [PMID 12777385, 14681386]; RPL41 (CORUM) [PMID 14681386]; RPL5 (CORUM) [PMID 12777385, 14681386]; RPL6 (CORUM) [PMID 12777385, 14681386]; RPL7 (CORUM) [PMID 12777385, 14681386]; RPL7A (CORUM) [PMID 12777385, 14681386]; RPL8 (CORUM) [PMID 12777385, 14681386].
RPS15 is in a complex with RPL9 (CORUM) [PMID 12777385, 14681386]; RPL9P7 (CORUM) [PMID 12777385, 14681386]; RPL9P8 (CORUM) [PMID 12777385, 14681386]; RPLP0 (CORUM) [PMID 12777385, 14681386]; RPLP1 (CORUM) [PMID 12777385, 14681386]; RPLP2 (CORUM) [PMID 12777385, 14681386]; RPS10 (IntAct/CORUM) [PMID 14681386, 14681455, 15883184, 25901680, 30075139]; RPS11 (IntAct/CORUM) [PMID 12777385, 14681386, 14681455, 15883184, 25901680, 30075139]; RPS12 (IntAct/CORUM) [PMID 12777385, 14681386, 14681455, 15883184, 25901680, 30075139]; RPS13 (IntAct/CORUM) [PMID 12777385, 14681386, 14681455, 15883184, 25901680, 30075139]; RPS14 (IntAct/CORUM) [PMID 12777385, 14681386, 14681455, 15883184, 25901680, 30075139]; RPS15A (IntAct/CORUM) [PMID 12777385, 14681386, 14681455, 15883184, 25901680, 30075139]; RPS16 (IntAct/CORUM) [PMID 12777385, 14681386, 14681455, 15883184, 25901680, 30075139]; RPS17 (IntAct/CORUM) [PMID 12777385, 14681386, 14681455, 15883184, 25901680, 30075139]; RPS18 (IntAct/CORUM) [PMID 12777385, 14681386, 14681455, 15883184, 25901680, 30075139]; RPS19 (IntAct/CORUM) [PMID 14681386, 14681455, 15883184, 25901680, 30075139]; RPS2 (IntAct/CORUM) [PMID 12777385, 14681386, 14681455, 15883184, 25901680, 30075139]; RPS20 (IntAct/CORUM) [PMID 14681386, 14681455, 15883184, 25901680, 30075139]; RPS21 (IntAct/CORUM) [PMID 14681386, 14681455, 15883184, 25901680, 30075139]; RPS23 (IntAct/CORUM) [PMID 12777385, 14681386, 14681455, 15883184, 25901680, 30075139]; RPS24 (IntAct/CORUM) [PMID 12777385, 14681386, 14681455, 15883184, 25901680, 30075139]; RPS25 (IntAct/CORUM) [PMID 14681386, 14681455, 15883184, 25901680, 30075139]; RPS26 (IntAct/CORUM) [PMID 14681386, 14681455, 15883184, 25901680, 30075139]; RPS27 (CORUM) [PMID 14681386]; RPS27A (IntAct/CORUM) [PMID 14681386, 14681455, 15883184, 25901680, 30075139].
RPS15 is in a complex with RPS28 (IntAct/CORUM) [PMID 14681386, 14681455, 15883184, 25901680, 30075139]; RPS29 (IntAct/CORUM) [PMID 12777385, 14681386, 14681455, 15883184, 25901680, 30075139]; RPS3 (IntAct/CORUM) [PMID 14681386, 14681455, 15883184, 25901680, 30075139]; RPS3A (IntAct/CORUM) [PMID 12777385, 14681386, 14681455, 15883184, 25901680, 30075139]; RPS4X (CORUM) [PMID 14681386, 15883184]; RPS4Y1 (CORUM) [PMID 14681386]; RPS5 (IntAct/CORUM) [PMID 14681386, 14681455, 15883184, 25901680, 30075139]; RPS6 (IntAct/CORUM) [PMID 12777385, 14681386, 14681455, 15883184, 25901680, 30075139]; RPS7 (IntAct/CORUM) [PMID 12777385, 14681386, 14681455, 15883184, 25901680, 30075139]; RPS8 (IntAct/CORUM) [PMID 12777385, 14681386, 14681455, 15883184, 25901680, 30075139]; RPS9 (IntAct/CORUM) [PMID 12777385, 14681386, 14681455, 15883184, 25901680, 30075139]; RPSA (IntAct/CORUM) [PMID 14681386, 14681455, 15883184, 25901680, 30075139]; RSL1D1 (CORUM) [PMID 12777385]; SCYL2 (CORUM) [PMID 12777385]; SLC25A5 (CORUM) [PMID 12777385]; SNU13 (CORUM) [PMID 12777385]; SRP14 (CORUM) [PMID 12777385]; SRPK1 (CORUM) [PMID 12777385]; TCOF1 (CORUM) [PMID 12777385]; TOP1 (CORUM) [PMID 12777385]; TUBA1A (CORUM) [PMID 12777385]; TUBB1 (CORUM) [PMID 12777385]; TUFM (CORUM) [PMID 12777385]; U2AF1 (CORUM) [PMID 12777385]; U2AF2 (CORUM) [PMID 12777385].
RPS15 is in a complex with UBA52 (CORUM) [PMID 14681386]; YBX1 (CORUM) [PMID 12777385].